Organism: Escherichia coli K-12
Source: Gene Ontology annotations
Aspect: biological process
Evidence codes: IBA biological aspect of ancestor; IDA direct assay; IEA electronic annotation; IGI genetic interaction; IMP mutant phenotype

Genes annotated directly (18):
- ubiT: involved in, IMP PMID:31289180; IEA
- ubiE (bifunctional 2-octaprenyl-6-methoxy-1,4-benzoquinol methylase and demethylmenaquinone methyltransferase): acts upstream of or within, IMP PMID:4323297 | involved in, IBA; IEA
- ubiX (flavin prenyltransferase): involved in, IGI with ubiG PMID:16923914; IGI with ubiD PMID:17889824; IMP PMID:17889824
- dxs (1-deoxy-D-xylulose-5-phosphate synthase): acts upstream of or within, IDA PMID:9482846
- ubiU: involved in, IMP PMID:31289180; IEA; IBA
- ubiF (3-demethoxyubiquinol 3-hydroxylase): acts upstream of or within, IMP PMID:4323297 | involved in, IEA; IBA
- ispF (2-C-methyl-D-erythritol 2,4-cyclodiphosphate synthase): acts upstream of or within, IDA PMID:10694574
- ispB (all-trans-octaprenyl-diphosphate synthase): acts upstream of or within, IMP PMID:11108713
- ubiC (chorismate lyase): acts upstream of or within, IMP PMID:4595202 | involved in, IEA; IBA
- ubiB: acts upstream of or within, IMP PMID:9422602 | involved in, IEA
- ubiG (bifunctional 3-demethylubiquinone-8 3-O-methyltransferase and 2-octaprenyl-6-hydroxyphenol methylase): acts upstream of or within, IMP PMID:8703953 | involved in, IEA
- ubiI (2-octaprenylphenol 6-hydroxylase): acts upstream of or within, IMP PMID:23709220 | involved in, IEA; IBA
- ubiK: acts upstream of or within, IMP PMID:28559279 | involved in, IEA
- ubiH (2-octaprenyl-6-methoxyphenol 4-hydroxylase): acts upstream of or within, IMP PMID:4572721 | involved in, IEA; IBA
- ubiJ: involved in, IMP PMID:24142253; IEA; IBA
- ubiA (4-hydroxybenzoate octaprenyltransferase): acts upstream of or within, IMP PMID:4552989 | involved in, IBA; IEA
- ubiD (3-octaprenyl-4-hydroxybenzoate decarboxylase): acts upstream of or within, IMP PMID:4897112 | involved in, IEA; IBA
- ubiV: involved in, IMP PMID:31289180; IEA; IBA

GO term: ubiquinone biosynthetic process
The chemical reactions and pathways resulting in the formation of ubiquinone, a lipid-soluble electron-transporting coenzyme.
Identifier: GO:0006744
Synonyms: coenzyme Q biosynthesis; coenzyme Q biosynthetic process; ubiquinone anabolism; ubiquinone biosynthesis; ubiquinone formation; ubiquinone synthesis
Parent terms: is a ubiquinone metabolic process; is a quinone biosynthetic process
